Organism: Homo sapiens
Source: Harmonizome dataset GO Biological Process Annotations
Set type: biological process
Association: gene-biological process associations from curated gene annotations
Measurement: association by literature curation

Genes (8):
- ADCY6 (adenylate cyclase 6)
- GNB1 (G protein subunit beta 1)
- GNG2 (G protein subunit gamma 2)
- PAX6 (paired box 6)
- PPARG (peroxisome proliferator activated receptor gamma)
- PTGER2 (prostaglandin E receptor 2)
- SFRP1 (secreted frizzled related protein 1)
- TNFSF4 (TNF superfamily member 4)

Set: cellular response to prostaglandin e stimulus
Any process that results in a change in state or activity of a cell (in terms of movement, secretion, enzyme production, gene expression, etc.) as a result of a prostagladin E stimulus. (Gene Ontology, GO_0071380)
Link: http://amigo.geneontology.org/amigo/term/GO:0071380
